OGFR-AS1
Homo sapiens, miEAA, NPInter precursor

microRNAs (2):
- hsa-mir-194-2
- hsa-mir-411
